# EVPL

Organism: Homo sapiens
Source: Enrichr library BioPlex 2017
Set type: proteins that physically interact with the named protein or belong to its complex
Resource: http://bioplex.hms.harvard.edu/

Genes (14):
ACAD9 CCNYL1 CDK15 DDX19B FCF1 FRMD1 ITGA9 PDE4DIP PI4KA RBM24 SUSD3 TBC1D22B ZSCAN12 ZSCAN20
